c-Jun N-terminal kinases MAPK signaling pathway
Homo sapiens, Rat Genome Database Pathway Ontology annotations

A stress-induced MAPK pathway that regulates an array of processes such as gene expression, cell migration, cytoskeletal organization and apoptosis.

Identifier: PW:0000313
Parent terms: is a stress-regulated MAPK signaling pathway
Evidence codes: IDA direct assay; IMP mutant phenotype; ISO sequence orthology; TAS traceable author statement

Genes annotated directly (30):
- MAP3K7 (mitogen-activated protein kinase kinase kinase 7): TAS PMID:17306896
- MAPK9 (mitogen-activated protein kinase 9): TAS PMID:17306896; ISO PMID:10051439; ISO PMID:17064355
- CDC42 (cell division cycle 42): IDA PMID:8910292; IMP PMID:9305638
- RAC1 (Rac family small GTPase 1): IDA PMID:8910292; IMP PMID:9305638
- RAPGEF1 (Rap guanine nucleotide exchange factor 1): ISO PMID:10811109
- DUSP16 (dual specificity phosphatase 16): TAS PMID:17208316
- MAP3K21 (mitogen-activated protein kinase kinase kinase 21): TAS PMID:17306896
- MAP3K4 (mitogen-activated protein kinase kinase kinase 4): IMP PMID:9305638; TAS PMID:17306896
- MAP3K12 (mitogen-activated protein kinase kinase kinase 12): TAS PMID:17306896
- DUSP19 (dual specificity phosphatase 19): TAS PMID:11959862
- MAPK8 (mitogen-activated protein kinase 8): IDA PMID:10051439; TAS PMID:17306896; ISO PMID:17064355
- MAPK10 (mitogen-activated protein kinase 10): TAS PMID:17306896; ISO PMID:10051439; ISO PMID:15680699
- MAP3K11 (mitogen-activated protein kinase kinase kinase 11): IDA PMID:8910292; TAS PMID:17306896; ISO PMID:15680699; 1 more
- MAPK8IP3 (mitogen-activated protein kinase 8 interacting protein 3): TAS PMID:17726577
- MAP3K20 (mitogen-activated protein kinase kinase kinase 20): TAS PMID:17306896
- MAP3K3 (mitogen-activated protein kinase kinase kinase 3): IMP PMID:9305638; TAS PMID:17306896
- MAPK8IP1 (mitogen-activated protein kinase 8 interacting protein 1): TAS PMID:17726577; ISO PMID:15816852
- MAP3K5 (mitogen-activated protein kinase kinase kinase 5): TAS PMID:17306896; ISO PMID:12215209; ISO PMID:12524169
- MAP2K7 (mitogen-activated protein kinase kinase 7): TAS PMID:17306896; ISO PMID:10051439; ISO PMID:15680699; 1 more
- DUSP1 (dual specificity phosphatase 1): TAS PMID:17208316
- MAP3K1 (mitogen-activated protein kinase kinase kinase 1): IMP PMID:9305638; TAS PMID:17306896
- MAPK8IP2 (mitogen-activated protein kinase 8 interacting protein 2): TAS PMID:17726577
- MAP3K9 (mitogen-activated protein kinase kinase kinase 9): TAS PMID:17306896
- MAP3K10 (mitogen-activated protein kinase kinase kinase 10): TAS PMID:17306896
- MAP3K13 (mitogen-activated protein kinase kinase kinase 13): TAS PMID:17306896
- TRAF2 (TNF receptor associated factor 2): ISO PMID:12215209
- DUSP10 (dual specificity phosphatase 10): TAS PMID:17208316
- MAP2K4 (mitogen-activated protein kinase kinase 4): IDA PMID:10051439; TAS PMID:17306896; ISO PMID:17064355
- DUSP8 (dual specificity phosphatase 8): TAS PMID:17208316
- MAP3K2 (mitogen-activated protein kinase kinase kinase 2): IMP PMID:9305638; TAS PMID:17306896
